regulation of lipid biosynthetic process
Drosophila melanogaster, Gene Ontology annotations

Any process that modulates the frequency, rate or extent of the chemical reactions and pathways resulting in the formation of lipids.

Identifier: GO:0046890
Synonyms: regulation of lipid anabolism; regulation of lipid biosynthesis; regulation of lipid formation; regulation of lipid synthesis; regulation of lipogenesis
Parent terms: is a regulation of biosynthetic process; is a regulation of lipid metabolic process
Regulates: regulates lipid biosynthetic process
Child terms with annotated genes: regulation of juvenile hormone biosynthetic process (4); regulation of triglyceride biosynthetic process (4); regulation of fatty acid biosynthetic process (2); positive regulation of lipid biosynthetic process (16); regulation of steroid biosynthetic process (7); negative regulation of lipid biosynthetic process (6); regulation of phospholipid biosynthetic process (3); regulation of sphingolipid biosynthetic process (4)
Aspect: biological process
Evidence codes: IBA biological aspect of ancestor; IGI genetic interaction; IMP mutant phenotype

Genes annotated directly (2):
- Seipin (seipin): involved in, IGI with mdy PMID:21533227; IGI with mino PMID:21533227; IGI with SCAP PMID:21533227; IMP PMID:21533227
- CG2765 (uncharacterized protein): involved in, IBA

Further genes annotated to more specific terms (24):
- SMSr (Sphingomyelin synthase related)
- Fdx2 (Ferredoxin 2)
- Cds (CDP-diacylglycerol synthase)
- Fdx1 (Ferredoxin 1)
- fh (frataxin)
- eIF4EHP (eukaryotic translation initiation factor 4E homologous protein)
- ouib (ouija board)
- Ptth (Prothoracicotropic hormone)
- Pex3 (Peroxin 3)
- schlank (schlank)
- elm (ethanol sensitive with low memory)
- CG42233 (uncharacterized protein)
- adp (adipose)
- Spt-I (Serine palmitoyltransferase subunit I)
- AstA (Allatostatin A)
- SCAP (SREBP cleavage activating protein)
- AstC (Allatostatin C)
- Atf-2 (Activating transcription factor-2)
- Mip (Myoinhibiting peptide precursor)
- SP (Sex Peptide)
- Dd (Dullard)
- PIP5K59B (Phosphatidylinositol 4-phosphate 5-kinase 59B)
- iPLA2-VIA (calcium-independent phospholipase A2 VIA)
- Cnep1r2 (CTD nuclear envelope phosphatase 1 regulatory subunit 2)
